Organism: Homo sapiens
Source: Harmonizome dataset Rummagene Transcription Factor Associations 2026
Set type: transcription factor
Association: gene-transcription factor associations from automated text-mining of biomedical literature
Measurement: association by text-mining

Genes (67):
- ALOX15 (arachidonate 15-lipoxygenase)
- ALPK2 (alpha kinase 2)
- ASCL2 (achaete-scute family bHLH transcription factor 2)
- BACE2 (beta-secretase 2)
- CAT (catalase)
- CBLN3 (cerebellin 3 precursor)
- CD151 (CD151 molecule (Raph blood group))
- CD8A (CD8 subunit alpha)
- CELSR3 (cadherin EGF LAG seven-pass G-type receptor 3)
- CES1 (carboxylesterase 1)
- CFD (complement factor D)
- CLC (Charcot-Leyden crystal galectin)
- CLEC11A (C-type lectin domain containing 11A)
- CLIC3 (CLIC family member 3)
- COL18A1 (collagen type XVIII alpha 1 chain)
- CPT1B (carnitine palmitoyltransferase 1B)
- CRELD1 (CRELD disulfide isomerase 1)
- CRIP2 (cysteine rich protein 2)
- CYB5D1 (cytochrome b5 domain containing 1)
- DAPK2 (death associated protein kinase 2)
- DDX43 (DEAD-box helicase 43)
- DGAT1 (diacylglycerol O-acyltransferase 1)
- DHRS12 (dehydrogenase/reductase 12)
- DLK1 (delta like non-canonical Notch ligand 1)
- DPYSL4 (dihydropyrimidinase like 4)
- EPSTI1 (epithelial stromal interaction 1)
- FBXO2 (F-box protein 2)
- FCGR3B (Fc gamma receptor IIIb)
- GRINA (glutamate ionotropic receptor NMDA type subunit associated protein 1)
- GSTM1 (glutathione S-transferase mu 1)
- GSTM2 (glutathione S-transferase mu 2)
- GTSF1 (gametocyte specific factor 1)
- GZMK (granzyme K)
- HOXA5 (homeobox A5)
- HRK (harakiri, BCL2 interacting protein)
- IFIT1 (interferon induced protein with tetratricopeptide repeats 1)
- IFIT2 (interferon induced protein with tetratricopeptide repeats 2)
- IFIT3 (interferon induced protein with tetratricopeptide repeats 3)
- IFIT5 (interferon induced protein with tetratricopeptide repeats 5)
- IFITM3 (interferon induced transmembrane protein 3)
- LAIR2 (leukocyte associated immunoglobulin like receptor 2)
- LY6E (lymphocyte antigen 6 family member E)
- MAD1L1 (mitotic arrest deficient 1 like 1)
- MAP3K6 (mitogen-activated protein kinase kinase kinase 6)
- MRI1 (methylthioribose-1-phosphate isomerase 1)
- MX1 (MX dynamin like GTPase 1)
- NCALD (neurocalcin delta)
- NLRP2 (NLR family pyrin domain containing 2)
- NPDC1 (neural proliferation, differentiation and control 1)
- PER3 (period circadian regulator 3)
- PF4V1 (platelet factor 4 variant 1)
- PHGDH (phosphoglycerate dehydrogenase)
- PLCH2 (phospholipase C eta 2)
- PNLDC1 (PARN like ribonuclease domain containing exonuclease 1)
- POMC (proopiomelanocortin)
- PTPRN2 (protein tyrosine phosphatase receptor type N2)
- RAB34 (RAB34, member RAS oncogene family)
- RASIP1 (Ras interacting protein 1)
- RRP7A (ribosomal RNA processing 7 homolog A)
- SCD (stearoyl-CoA desaturase)
- SH3PXD2A (SH3 and PX domains 2A)
- SLC1A7 (solute carrier family 1 member 7)
- SP140 (SP140 nuclear body protein)
- STAT1 (signal transducer and activator of transcription 1)
- TRIM69 (tripartite motif containing 69)
- TSPYL5 (TSPY like 5)
- ZFP37 (ZFP37 zinc finger protein)

Set: PMC7617265-EMS137094-supplement-Supplementary_Tables.xlsx-ST12-eQTM_Gene_KLF6
Study: PMC7617265
